Organism: Canis lupus familiaris
Source: Gene Ontology annotations
Aspect: biological process
Evidence codes: IEA electronic annotation

Genes annotated directly: involved in, IEA (9):
SMS SAT1 A0A8I3RX35 ODC1 AZIN2 A0A8I3QGQ6 A0A8I3S269 SRM AZIN1

Further genes annotated to more specific terms (1):
AMD1

GO term: polyamine biosynthetic process
The chemical reactions and pathways resulting in the formation of polyamines, any organic compound containing two or more amino groups.
Identifier: GO:0006596
Synonyms: polyamine anabolism; polyamine biosynthesis; polyamine formation; polyamine synthesis
Parent terms: is a polyamine metabolic process; is a biogenic amine biosynthetic process
Child terms with annotated genes: spermine biosynthetic process (6); spermidine biosynthetic process (2); putrescine biosynthetic process (2)
